Organism: Homo sapiens
Source: SynGO expert annotations, shown on human orthologs

Genes annotated directly (11):
- RAB7A (RAB7A, member RAS oncogene family): (Cultured neurons, Over-expression, Confocal) PMID 31074746; (Cultured neurons, Antibody, Super resolution) PMID 29950309
- PIK3C3 (phosphatidylinositol 3-kinase catalytic subunit type 3): (Cultured neurons, Over-expression, Super resolution, Confocal) PMID 35318705
- RAB11A (RAB11A, member RAS oncogene family): (Cultured neurons, Over-expression, Antagonist / agonist, Confocal, Biochemical fractionation, Mass-spectrometry) PMID 30301801
- VAC14 (VAC14 component of PIKFYVE complex): (Cultured neurons, Genetic transformation, Antibody, Confocal) PMID 22842785
- RAB5A (RAB5A, member RAS oncogene family): (Cultured neurons, Over-expression, Antibody, Confocal) PMID 31074746
- CTSD (cathepsin D): (Intact tissue, Cultured neurons, Antibody, Electron Microscopy, Super resolution, Confocal) PMID 31340140
- EEA1: (Cultured neurons, Over-expression, Antibody, Confocal) PMID 31074746
- SNX4 (sorting nexin 4): (Cultured neurons, RNAi / shRNA, Antibody, Electron Microscopy, Confocal, Western blot, Biochemical fractionation) PMID 33106523
- SNX16 (sorting nexin 16): (Intact tissue, Antibody, Electron Microscopy, Confocal) PMID 21464232
- RABGEF1 (RAB guanine nucleotide exchange factor 1): (Cultured neurons, Over-expression, Antibody, Confocal) PMID 31074746
- AP3D1 (adaptor related protein complex 3 subunit delta 1): (Cultured neurons, Antibody, Wide-field fluorescence) PMID 19144828

Further genes annotated to more specific terms (2):
VTI1B, VAMP4

Synaptic term: presynaptic endosome
Identifier: GO:0098830
Parent terms: under presynapse
Child terms with annotated genes: presynaptic endosome membrane (2)
